# proteasome core complex assembly

Organism: Arabidopsis thaliana
Source: Gene Ontology annotations
Aspect: biological process
Evidence codes: IMP mutant phenotype

The aggregation, arrangement and bonding together of a mature, active 20S proteasome core particle complex that does not contain any regulatory particles.

Shown not to apply (2):
- RPN10 (regulatory particle non-ATPase 10): involved in, IMP PMID:17971041
- RPT2a (regulatory particle AAA-ATPase 2A): involved in, IMP PMID:17971041

Identifier: GO:0080129
Synonyms: 20S proteasome assembly
Parent terms: is a proteasome assembly
